GARP complex
Xenopus tropicalis, Gene Ontology annotations

A quatrefoil tethering complex required for retrograde traffic from the early endosome back to the late Golgi and biogenesis of cytoplasmic vesicles.

Identifier: GO:0000938
Synonyms: Golgi associated retrograde protein complex; VFT tethering complex; Vps fifty three tethering complex
Parent terms: is a vesicle tethering complex; part of Golgi apparatus; part of cytoplasmic vesicle
Aspect: cellular component
Evidence codes: IBA biological aspect of ancestor; IEA electronic annotation; ISS sequence or structural similarity

Genes annotated directly (4):
- vps52 (VPS52, GARP complex subunit): part of, IBA
- vps53 (VPS53 GARP complex subunit): part of, IEA; IBA
- vps54 (VPS54 GARP complex subunit): part of, IEA
- vps51 (VPS51 GARP complex subunit): part of, ISS
